# GO0008366 axon ensheathment

Organism: Homo sapiens
Source: miEAA, miRWalk GO mature

microRNAs (3):
- hsa-miR-132-3p
- hsa-miR-331-3p
- hsa-miR-92a-3p
